Organism: Danio rerio
Source: ZFIN single-gene phenotypes, by affected structure or process
Aspect: biological process

Genes whose perturbation gives this phenotype (12):
- appb (amyloid beta precursor protein b): (disrupted) WT + MO3-appb ZDB-PUB-120503-12
- fgf16 (fibroblast growth factor 16): (disrupted) WT + MO1-fgf16 ZDB-PUB-141031-2; (disrupted) WT + MO2-fgf16 ZDB-PUB-141031-2
- fgf19 (fibroblast growth factor 19): (disrupted) WT + MO1-fgf19 ZDB-PUB-141031-2
- fgf22 (fibroblast growth factor 22): (disrupted) WT + MO2-fgf22 ZDB-PUB-130710-39; (disrupted) WT + MO1-fgf22 + MO4-tp53 ZDB-PUB-130710-39; (disrupted) WT + MO1-fgf22 ZDB-PUB-130710-39
- fgfr2 (fibroblast growth factor receptor 2): (disrupted) WT + MO6-fgfr2 ZDB-PUB-130710-39
- lef1 (lymphoid enhancer binding factor 1): (disrupted) rw0130aTg + MO2-lef1 ZDB-PUB-120301-23; (disrupted) rw0130aTg + MO2-lef1 + MO4-tp53 ZDB-PUB-120301-23
- LOC101883808 (kelch domain-containing protein 1): (decreased process quality) WT + MO1-klhdc1 ZDB-PUB-210407-72
- nlk2 (nemo-like kinase, type 2): (disrupted) rw0130aTg + MO1-nlk2 + MO4-tp53 ZDB-PUB-120301-23; (disrupted) rw0130aTg + MO2-nlk2 ZDB-PUB-120301-23; (disrupted) rw0130aTg + MO2-nlk2 + MO4-tp53 ZDB-PUB-120301-23; 1 more
- rem2 (RAS (RAD and GEM)-like GTP binding 2): (disrupted) WT + MO1-rem2 ZDB-PUB-100826-14
- slc25a46 (solute carrier family 25 member 46): (disrupted) WT + MO1-slc25a46 ZDB-PUB-160821-1; (disrupted) WT + MO2-slc25a46 ZDB-PUB-160821-1
- wdr73 (WD repeat domain 73): (disrupted) WIK + MO1-wdr73 ZDB-PUB-150416-6
- wnt1 (wingless-type MMTV integration site family, member 1): (disrupted) WT + MO1-wnt1 + MO4-tp53 ZDB-PUB-120301-23

Further genes annotated to more specific terms (9):
auts2a cdh2 csrnp1b fgf8a gas2l3 kctd13 met socs3b znf644a

Phenotype: midbrain development
The process whose specific outcome is the progression of the midbrain over time, from its formation to the mature structure. The midbrain is the middle division of the three primary divisions of the developing chordate brain or the corresponding part of the adult brain (in vertebrates, includes a ventral part containing the cerebral peduncles and a dorsal tectum containing the corpora quadrigemina and that surrounds the aqueduct of Sylvius connecting the third and fourth ventricles).
Identifier: GO:0030901
Synonyms: mesencephalon development
Parent terms: is a animal gross anatomical part developmental process; part of brain development
Child terms with annotated genes: cell proliferation in midbrain (14)
